Organism: Mus musculus
Source: miEAA, miRWalk GO mature

microRNAs (173):
mmu-miR-181b-5p, mmu-miR-133a-3p, mmu-miR-130a-3p, mmu-miR-181a-1-3p, mmu-miR-17-5p, mmu-miR-706, mmu-miR-29a-3p, mmu-let-7a-5p, mmu-miR-210-3p, mmu-miR-216a-5p, mmu-miR-200b-3p, mmu-miR-19a-3p, mmu-miR-139-5p, mmu-miR-182-5p, mmu-miR-297a-5p, mmu-miR-184-3p, mmu-miR-324-3p, mmu-miR-298-5p, mmu-miR-126a-5p, mmu-miR-29b-3p, mmu-miR-363-3p, mmu-miR-181a-5p, mmu-miR-34a-5p, mmu-miR-19b-3p, mmu-miR-96-5p,
mmu-miR-221-3p, mmu-miR-26b-5p, mmu-mir-132, mmu-miR-351-5p, mmu-miR-27a-3p, mmu-miR-217-5p, mmu-miR-34b-5p, mmu-miR-291a-3p, mmu-miR-122-5p, mmu-miR-301b-3p, mmu-miR-101b-3p, mmu-miR-346-5p, mmu-miR-23a-3p, mmu-miR-195a-5p, mmu-miR-503-5p, mmu-miR-199b-3p, mmu-let-7e-5p, mmu-miR-15a-5p, mmu-miR-199a-5p, mmu-miR-146a-5p, mmu-miR-24-3p, mmu-miR-294-3p, mmu-miR-218-5p, mmu-miR-190a-5p, mmu-miR-103-3p,
mmu-miR-30e-5p, mmu-miR-204-5p, mmu-miR-494-3p, mmu-miR-448-3p, mmu-miR-433-3p, mmu-miR-152-3p, mmu-miR-1a-3p, mmu-let-7c-5p, mmu-miR-142a-3p, mmu-miR-9-5p, mmu-miR-467b-5p, mmu-miR-451a, mmu-miR-429-3p, mmu-miR-191-5p, mmu-miR-291b-3p, mmu-miR-27b-3p, mmu-miR-758-3p, mmu-miR-155-5p, mmu-mir-98, mmu-miR-541-5p, mmu-miR-335-5p, mmu-miR-93-5p, mmu-miR-455-3p, mmu-miR-296-5p, mmu-let-7b-5p,
mmu-miR-16-5p, mmu-miR-30b-5p, mmu-miR-149-5p, mmu-miR-30a-3p, mmu-miR-128-3p, mmu-miR-501-3p, mmu-miR-34c-5p, mmu-miR-322-5p, mmu-miR-196a-5p, mmu-miR-30c-5p, mmu-miR-107-3p, mmu-miR-203-3p, mmu-miR-145a-5p, mmu-miR-340-5p, mmu-miR-222-3p, mmu-miR-200a-3p, mmu-miR-205-5p, mmu-miR-25-3p, mmu-miR-23b-3p, mmu-miR-135a-5p, mmu-miR-137-3p, mmu-miR-214-3p, mmu-miR-486a-5p, mmu-miR-483-3p, mmu-miR-381-3p,
mmu-miR-362-5p, mmu-miR-15b-5p, mmu-let-7e, mmu-miR-293-3p, mmu-miR-302d-3p, mmu-miR-471-5p, mmu-mir-137, mmu-miR-470-5p, mmu-miR-30a-5p, mmu-miR-290a-3p, mmu-miR-375-3p, mmu-miR-133b-3p, mmu-miR-295-3p, mmu-miR-301a-3p, mmu-miR-132-3p, mmu-miR-10a-5p, mmu-miR-126a-3p, mmu-miR-134-5p, mmu-miR-709, mmu-miR-7b-5p, mmu-miR-497a-5p, mmu-miR-148a-3p, mmu-miR-92a-3p, mmu-miR-124-3p, mmu-miR-696,
mmu-miR-135b-5p, mmu-miR-18a-5p, mmu-miR-297b-5p, mmu-miR-495-3p, mmu-miR-136-5p, mmu-miR-101a-3p, mmu-miR-21a-5p, mmu-miR-200c-3p, mmu-miR-466h-5p, mmu-miR-106a-5p, mmu-let-7d-5p, mmu-miR-511-3p, mmu-miR-10b-5p, mmu-miR-219a-5p, mmu-miR-211-5p, mmu-miR-223-3p, mmu-miR-133a-5p, mmu-miR-199a-3p, mmu-mir-10a, mmu-miR-143-3p, mmu-miR-150-5p, mmu-miR-29c-3p, mmu-miR-194-5p, mmu-miR-206-3p, mmu-miR-26a-5p,
mmu-miR-449a-5p, mmu-miR-30d-5p, mmu-miR-106b-5p, mmu-miR-2861, mmu-miR-425-5p, mmu-miR-338-3p, mmu-miR-125b-5p, mmu-miR-140-5p, mmu-miR-297b-3p, mmu-miR-20a-5p, mmu-mir-29a, mmu-miR-33-5p, mmu-miR-31-5p, mmu-miR-127-3p, mmu-miR-22-3p, mmu-miR-326-3p, mmu-miR-20b-5p, mmu-mir-483, mmu-mir-100, mmu-miR-292a-3p, mmu-miR-483-5p, mmu-miR-141-3p, mmu-miR-148b-3p

microRNA set: GO0005515 protein binding
